Organism: Escherichia coli K-12 MG1655
Source: iModulonDB, dataset precise1k
Method: independent component analysis of an RNA expression compendium
Expression variance explained: 0.10%

Member genes:
- gsiC (b0831): glutathione ABC transporter membrane subunit GsiC [Amino acid transport and metabolism]
- gsiD (b0832): glutathione ABC transporter membrane subunit GsiD [Amino acid transport and metabolism]
- cysM (b2421): cysteine synthase B [Amino acid transport and metabolism]
- cysA (b2422): sulfate/thiosulfate ABC transporter ATP binding subunit [Inorganic ion transport and metabolism]
- cysU (b2424): sulfate/thiosulfate ABC transporter inner membrane subunit CysU [Inorganic ion transport and metabolism]
- cysP (b2425): thiosulfate/sulfate ABC transporter periplasmic binding protein CysP [Inorganic ion transport and metabolism]
- cysC (b2750): adenylyl-sulfate kinase [Nucleotide transport and metabolism]
- cysH (b2762): phosphoadenosine phosphosulfate reductase [Amino acid transport and metabolism]
- cysI (b2763): sulfite reductase, hemoprotein subunit [Coenzyme transport and metabolism]

iModulon: Cysteine-2 iModulon
Regulator: CysB
Function: Cysteine biosynthesis, sulfate assimilation
Category: Uncharacterized
Overlap with the known regulon: precision 78%, recall 23%
